# WASH complex

Organism: Canis lupus familiaris
Source: Gene Ontology annotations
Aspect: cellular component
Evidence codes: IBA biological aspect of ancestor; IEA electronic annotation

A protein complex that localizes at the surface of endosomes, where it recruits and activates the Arp2/3 complex to induce actin polymerization. In human, the WASH complex is composed of F-actin-capping protein subunits alpha and beta, WASH1, FAM21, KIAA1033, KIAA0196 and CCDC53.

Genes annotated directly (6):
- DNAJC13 (DnaJ heat shock protein family (Hsp40) member C13): colocalizes with, IEA
- LOC119868814 (WASH complex subunit 2-like): part of, IBA; IEA
- RCSD1 (RCSD domain containing 1): part of, IEA
- SNX27 (sorting nexin 27): colocalizes with, IEA
- WASHC2C (WASH complex subunit 2C): part of, IEA
- WIPF3 (WAS/WASL interacting protein family member 3): part of, IEA

Genes annotated directly: part of, IEA; IBA (6):
WASHC1, WASHC4, A0A8I3NK35, WASHC3, WASHC5, A0A8I3PV60

Identifier: GO:0071203
Parent terms: is a protein-containing complex; part of cytoplasm
